gestational diabetes
Mus musculus, Alliance of Genome Resources disease annotations

A diabetes mellitus that manifests during pregnancy.

Identifier: DOID:11714
Synonyms: GDM; gestational diabetes mellitus; maternal gestational diabetes mellitus; Pregnancy-Induced Diabetes
Parent terms: is a Pregnancy Complications; is a diabetes mellitus
Child terms with annotated genes: Fetal Macrosomia (1)
Evidence codes: IEA electronic annotation; TAS traceable author statement

Associated genes (61):
- Adipoq (adiponectin, C1Q and collagen domain containing): marker via orthology, IEA based on ADIPOQ (Hsa), Adipoq (Rno)
- Ahsg (alpha-2-HS-glycoprotein): marker via orthology, IEA based on AHSG (Hsa)
- Angptl6 (angiopoietin-like 6): marker via orthology, IEA based on ANGPTL6 (Hsa)
- Apod (apolipoprotein D): marker via orthology, IEA based on APOD (Hsa)
- Atp2b1 (ATPase, Ca++ transporting, plasma membrane 1): marker via orthology, IEA based on ATP2B1 (Hsa)
- Atp2b2 (ATPase, Ca++ transporting, plasma membrane 2): marker via orthology, IEA based on ATP2B2 (Hsa)
- Atp2b3 (ATPase, Ca++ transporting, plasma membrane 3): marker via orthology, IEA based on ATP2B3 (Hsa)
- Atp2b4 (ATPase, Ca++ transporting, plasma membrane 4): marker via orthology, IEA based on ATP2B4 (Hsa)
- Bnip3l (BCL2/adenovirus E1B interacting protein 3-like): marker via orthology, IEA based on Bnip3l (Rno)
- Calb1 (calbindin 1): marker via orthology, IEA based on CALB1 (Hsa)
- Ccl12 (C-C motif chemokine ligand 12): marker via orthology, IEA based on CCL2 (Hsa)
- Ccl2 (C-C motif chemokine ligand 2): marker via orthology, IEA based on CCL2 (Hsa)
- Cdkal1 (CDK5 regulatory subunit associated protein 1-like 1): implicated via orthology, IEA based on CDKAL1 (Hsa)
- Cyp24a1 (cytochrome P450, family 24, subfamily a, polypeptide 1): marker via orthology, IEA based on CYP24A1 (Hsa)
- Cyp27b1 (cytochrome P450, family 27, subfamily b, polypeptide 1): marker via orthology, IEA based on CYP27B1 (Hsa)
- Cyp2r1 (cytochrome P450, family 2, subfamily r, polypeptide 1): marker via orthology, IEA based on CYP2R1 (Hsa)
- Dcn (decorin): marker via orthology, IEA based on DCN (Hsa)
- Dnah8 (dynein, axonemal, heavy chain 8): marker via orthology, IEA based on DNAH8 (Hsa)
- Gad2 (glutamic acid decarboxylase 2): implicated via orthology, IEA based on GAD2 (Hsa)
- Gck (glucokinase): implicated via orthology, IEA based on GCK (Hsa)
- Ggt1 (gamma-glutamyltransferase 1): marker via orthology, IEA based on GGT1 (Hsa)
- Gh (growth hormone): marker via orthology, IEA based on GH1 (Hsa)
- Gpx1 (glutathione peroxidase 1): implicated via orthology, IEA based on Gpx1 (Rno)
- Hbb-b1 (hemoglobin, beta adult major chain): implicated via orthology, IEA based on HBB (Hsa)
- Hbb-b2 (hemoglobin, beta adult minor chain): implicated via orthology, IEA based on HBB (Hsa)
- Hbb-bh2 (hemoglobin beta, bh2): implicated via orthology, IEA based on HBB (Hsa)
- Hbb-bs (hemoglobin, beta adult s chain): implicated via orthology, IEA based on HBB (Hsa)
- Hbb-bt (hemoglobin, beta adult t chain): implicated via orthology, IEA based on HBB (Hsa)
- Hnf1a (HNF1 homeobox A): implicated via orthology, IEA based on HNF1A (Hsa)
- Hnf4a (hepatic nuclear factor 4, alpha): marker via orthology, IEA based on Hnf4a (Rno) | implicated via orthology, IEA based on HNF4A (Hsa)
- Icam1 (intercellular adhesion molecule 1): marker via orthology, IEA based on ICAM1 (Hsa)
- Igf1 (insulin-like growth factor 1): marker via orthology, IEA based on IGF1 (Hsa)
- Igf1r (insulin-like growth factor I receptor): marker via orthology, IEA based on Igf1r (Rno)
- Igfbp3 (insulin-like growth factor binding protein 3): marker via orthology, IEA based on IGFBP3 (Hsa)
- Il10 (interleukin 10): marker via orthology, IEA based on IL10 (Hsa)
- Il6 (interleukin 6): implicated via orthology, IEA based on IL6 (Hsa)
- Inhba (inhibin beta-A): marker via orthology, IEA based on INHBA (Hsa)
- Ins1 (insulin I): marker via orthology, IEA based on INS (Hsa)
- Ins2 (insulin II): marker via orthology, IEA based on INS (Hsa)
- Insr (insulin receptor): marker via orthology, IEA based on Insr (Rno) | implicated via orthology, IEA based on INSR (Hsa)
- Itpr1 (inositol 1,4,5-trisphosphate receptor 1): marker via orthology, IEA based on ITPR1 (Hsa)
- Itpr2 (inositol 1,4,5-triphosphate receptor 2): marker via orthology, IEA based on ITPR2 (Hsa)
- Itpr3 (inositol 1,4,5-triphosphate receptor 3): marker via orthology, IEA based on ITPR3 (Hsa)
- Lep (leptin): marker via orthology, IEA based on LEP (Hsa)
- Lepr (leptin receptor): implicated, TAS (Lepr<db>) PMID:25353183
- Lipc (lipase C, hepatic type): marker via orthology, IEA based on Lipc (Rno)
- Met (met proto-oncogene, receptor tyrosine kinase): implicated, TAS (Met<tm1Sst>) PMID:22427375
- Ogg1 (8-oxoguanine DNA-glycosylase 1): marker via orthology, IEA based on OGG1 (Hsa)
- Plat (plasminogen activator, tissue): marker via orthology, IEA based on PLAT (Hsa)
- Rbp4 (retinol binding protein 4, plasma): marker via orthology, IEA based on RBP4 (Hsa)
- Retn (resistin): marker via orthology, IEA based on RETN (Hsa)
- Ryr1 (ryanodine receptor 1, skeletal muscle): marker via orthology, IEA based on RYR1 (Hsa)
- Ryr2 (ryanodine receptor 2, cardiac): marker via orthology, IEA based on RYR2 (Hsa)
- Ryr3 (ryanodine receptor 3): marker via orthology, IEA based on RYR3 (Hsa)
- S100g (S100 calcium binding protein G): marker via orthology, IEA based on S100G (Hsa)
- Srrm1 (serine/arginine repetitive matrix 1): marker via orthology, IEA based on SRRM1 (Hsa)
- Tcf7l2 (transcription factor 7 like 2, T cell specific, HMG box): implicated via orthology, IEA based on TCF7L2 (Hsa)
- Trpv5 (transient receptor potential cation channel, subfamily V, member 5): marker via orthology, IEA based on TRPV5 (Hsa)
- Trpv6 (transient receptor potential cation channel, subfamily V, member 6): marker via orthology, IEA based on TRPV6 (Hsa)
- Uts2 (urotensin 2): implicated via orthology, IEA based on UTS2 (Hsa)
- Vdr (vitamin D (1,25-dihydroxyvitamin D3) receptor): marker via orthology, IEA based on VDR (Hsa)

Further genes annotated to more specific terms (1):
- Dis3l2 (DIS3 like 3'-5' exoribonuclease 2)
